Gene set: PMC11588066-pnas.2410331121.sapp.pdf-137-SMAD1_SMAD1
Species: Homo sapiens
Database: Harmonizome dataset Rummagene Transcription Factor Associations 2026
Study: PMC11588066
Set type: transcription factor
Association: gene-transcription factor associations from automated text-mining of biomedical literature
Measurement: association by text-mining

Genes (41):
- ACOT11 (acyl-CoA thioesterase 11)
- ADGB (androglobin)
- ARMH1 (armadillo like helical domain containing 1)
- BCKDHB (branched chain keto acid dehydrogenase E1 subunit beta)
- C2orf76 (chromosome 2 open reading frame 76)
- C3orf70 (chromosome 3 open reading frame 70)
- CARD8 (caspase recruitment domain family member 8)
- CMYA5 (cardiomyopathy associated 5)
- COBLL1 (cordon-bleu WH2 repeat protein like 1)
- COL27A1 (collagen type XXVII alpha 1 chain)
- DCDC1 (doublecortin domain containing 1)
- DPP10 (dipeptidyl peptidase like 10)
- DTNA (dystrobrevin alpha)
- ENOSF1 (enolase superfamily member 1)
- FBXL7 (F-box and leucine rich repeat protein 7)
- FTCDNL1 (formiminotransferase cyclodeaminase N-terminal like)
- GHR (growth hormone receptor)
- GYG2 (glycogenin 2)
- HEY1 (hes related family bHLH transcription factor with YRPW motif 1)
- IGFBP4 (insulin like growth factor binding protein 4)
- JUP (junction plakoglobin)
- KCNJ10 (potassium inwardly rectifying channel subfamily J member 10)
- MACF1 (microtubule actin crosslinking factor 1)
- MITF (melanocyte inducing transcription factor)
- MSRB3 (methionine sulfoxide reductase B3)
- MYO5C (myosin VC)
- PLXND1 (plexin D1)
- PRTG (protogenin)
- RERGL (RERG like)
- RIN2 (Ras and Rab interactor 2)
- RPGR (retinitis pigmentosa GTPase regulator)
- S100A10 (S100 calcium binding protein A10)
- SLC25A43 (solute carrier family 25 member 43)
- SPAG1 (sperm associated antigen 1)
- SPATA17 (spermatogenesis associated 17)
- STAMBPL1 (STAM binding protein like 1)
- TIPARP (TCDD inducible poly(ADP-ribose) polymerase)
- TMCO4 (transmembrane and coiled-coil domains 4)
- TMEM123 (transmembrane protein 123)
- TNFRSF19 (TNF receptor superfamily member 19)
- VSIG10 (V-set and immunoglobulin domain containing 10)
